# EOGT

Organism: Homo sapiens
Source: miEAA, NPInter mature

microRNAs (12):
- hsa-miR-148a-3p
- hsa-miR-19b-1-5p
- hsa-miR-454-3p
- hsa-miR-152-3p
- hsa-miR-301a-3p
- hsa-miR-301b-3p
- hsa-miR-3666
- hsa-miR-130a-3p
- hsa-miR-148b-3p
- hsa-miR-130b-3p
- hsa-miR-19a-3p
- hsa-miR-4295
